Organism: Homo sapiens
Source: Alliance of Genome Resources disease annotations
Evidence codes: IAGP association of genotype and phenotype

Associated genes (1):
- GNAQ (G protein subunit alpha q): implicated, IAGP

Disease: familial multiple nevi flammei
A capillary disease characterized by dark red to purple, nonelevated, sharply circumscribed patches which blanch on pressure with a glass, do not spontaneously regress, and have normal rates endothelial cell turnover.
Identifier: DOID:0111529
Synonyms: capillary malformations; CMAL; CMC; Congenital Capillary Malformations; congenital capillary malformations, 1; familial multiple port-wine stains
Parent terms: is a capillary disease; is a Port-Wine Stain; is a Vascular Malformations
